Organism: Homo sapiens
Source: ChEA3 tissue library, innate immunity
Content: genes co-expressed with the factor in samples of this tissue

Co-expressed genes (300):
PDPK1 ZBTB11 SON SF3B1 PKN2 ATG14 TET3 ZNF776 RSKR TYW1 ZBTB35 KLHL15 GLYR1 PCF11 RMND5A EP300 PRPF38B MAVS SENP6 TSPYL2 KDM2A WAC USP33 KANSL1 CHD1
IKZF4 ZRSR2P1 ASH1L PAXBP1 EIF2AK4 TRAPPC8 THUMPD1 UBR5 SIRT1 BPTF STAG1 RP11-29H23.5 UTP14C GON4L CBL FBXW7 CCNT2 YTHDC1 SYNRG GCC2 PRP4K PPP1R13B ZNF592 MYSM1 VHL
SREBF2 NAA16 MYO18A ZNF431 PPM1D NUP58 SBNO1 CHD2 AVL9 TOGARAM1 PARD6G BEND3P3 AC073052.1 TREML2 MOV10L1 RBM27 HSPA4 KLHL24 MAP3K19 MTDH RPRD2 KAT6A KHDC4 PIWIL2 MEX3C
BLOC1S6 HNRNPL UVRAG CREBRF TTC17 LIN52 RBM25 PAPOLA REV1 NME9 WFDC11 TAPT1 SLMAP SCAF8 TIGD3 ASXL2 RP11-192H23.4 ELP2 AC003006.7 RBM26 ZNF264 GDNF HACD2 RAB11FIP1 BCLAF1
H3C6 DDX46 UPF2 FOXJ2 OR11A1 NBPF14 ZNF780B ZNF134 POLR2A ATG2B UBR3 MATN1 NFX1 MKLN1 MARCHF8 RP11-347J14.4 MYO18B PUM1 KLF2P4 GNAQ ARID1B FOXN3 MAN2A2 OVGP1 UCP3
GDF9 CNOT6L KCNJ12 VPS13D CNOT7 ZNF251 CCAR1 PRORSD1P CDR2 LCORL PDZD2 ARFGEF1 ANKRD31 ZNF721 NSD1 UFL1 TNRC6A ZNF621 NUFIP2 EHMT1 CFAP65 RNF43 MRPS31P5 ZNF207 DIAPH1
CDK12 TFAP4 RBM39 ZNF791 TMEM192 MTF2 RPS6P7 SPMIP5 STIM2 MBTD1 PPP4R3A SOCS5 PRKAR2A GOLGA6A ANKFN1 WDFY2 ATP11B OTUD3 TASOR RP11-677M14.6 ZNF101 ZNF518A ST8SIA5 CYP2U1 CTCF
ADAM5 USP7 DNASE1 RICTOR DCAF10 DDX3X INTS2 HNRNPUL1 PCDH11X DNAH10 TRIM41 TRIP11 ZFP91 ZNF440 SCML2 YOD1 TAF4 FLVCR1 LRRFIP1 PLEKHH2 MLLT10 PUS7L SPATS2 KCNJ14 TNRC6B
DLG1 MGA SRSF8 OTP USP45 ROCK1 LVRN RP11-35N6.6 DBIL5P2 DBT TRAK1 ZNF486 NMD3P1 ERCC4 INTS6 ZNF594 USP8 MTMR12 ZNF609 LZTFL1 SUZ12P1 XBP1P1 WASHC2C RP11-849F2.7 TRIM75
MRPS31P2 MRPS15P1 PDP2 MRE11 MROH2B CDKL4 PTP4A2P1 C1orf116 FNDC7 YTHDF3 AFF4 RNF125 MAPK1 ANKRD30B MIA2 LMTK2 PCGF7P RAB11FIP4 LGR5 DIDO1 RCOR1 OR11H12 RP11-1060J15.3 WNT2B HIPK1
SHLD2P2 CDKN2D XPNPEP3 MED1 CHD9 HMGB1P7 PPP4R3B RP11-50E11.2 ZNF844 NUTM2F OR2AO1P VCL CCDC30 ZBTB44 CCDC187 CTD-2643K12.1 RP11-142L1.3 RP11-834C11.7 EEF1DP6 FAM90A16 FAM90A18 FAM90A19 FAM90A9 SRMP2 ZMYM5
EIF3A KHSRP GIPC2 RP11-767N6.2 USP34 RP11-236P24.1 RP11-2C24.5 HMGB1P16 OR2A7 ZNF286B POLR2B ERCC6L2 RPS3AP41 RP11-1084A12.1 ARIH1 TNKS2 RPL36AP13 LRRC66 ARFGEF2 AGAP10P CH17-60O17.7 OR11H13P ATXN1L GPATCH8 PRRC2C

Transcription factor: YY1 (YY1 transcription factor)
